GO term: sensory perception of sour taste
Species: Homo sapiens
Database: Gene Ontology annotations
Description: The series of events required to receive a sour taste stimulus, convert it to a molecular signal, and recognize and characterize the signal. This is a neurological process.
Identifier: GO:0050915
Synonyms: sour taste perception
Parent terms: is a sensory perception of taste
Child terms with annotated genes: detection of chemical stimulus involved in sensory perception of sour taste (2)
Aspect: biological process
Evidence codes: IEA electronic annotation; IMP mutant phenotype; NAS non-traceable author statement

Genes annotated directly (9):
- ASIC1 (acid sensing ion channel subunit 1): involved in, IMP PMID:19812697; IEA
- ASIC2 (acid sensing ion channel subunit 2): involved in, IMP PMID:19812697; IEA
- ASIC3 (acid sensing ion channel subunit 3): involved in, IMP PMID:19812697
- PKD1L3 (polycystin 1 like 3, transient receptor potential channel interacting): involved in, IMP PMID:19812697; IEA
- PKD2L1 (polycystin 2 like 1, transient receptor potential cation channel): involved in, IMP PMID:19812697; IEA
- SCNN1A (sodium channel epithelial 1 subunit alpha): involved in, NAS PMID:22983350
- SCNN1B (sodium channel epithelial 1 subunit beta): involved in, NAS PMID:22983350
- SCNN1D (sodium channel epithelial 1 subunit delta): involved in, NAS PMID:22983350
- SCNN1G (sodium channel epithelial 1 subunit gamma): involved in, NAS PMID:22983350

Complexes and other annotated entities (3):
- Amiloride-sensitive sodium channel complex, delta-alpha-beta-gamma: involved in, NAS PMID:22983350
- Amiloride-sensitive sodium channel complex, delta-beta-gamma: involved in, NAS PMID:22983350
- Amiloride-sensitive sodium channel complex, alpha-beta-gamma: involved in, NAS PMID:22983350
